Organism: Homo sapiens
Source: Gene Ontology annotations
Aspect: biological process
Evidence codes: IDA direct assay; IMP mutant phenotype

Genes annotated directly (1):
- MTTP (microsomal triglyceride transfer protein): involved in, IDA PMID:16478722; IDA PMID:23475612; IDA PMID:26224785; IMP PMID:8876250

Further genes annotated to more specific terms (21):
ABCA1 ABCA7 ACSL3 APOA1 APOA2 APOA4 APOB APOC1 APOC3 APOE APOM CIDEB DGAT1 LPCAT3 MFSD2A PRKACA PRKACB PRKACG SOAT1 SOAT2 ZDHHC8

GO term: plasma lipoprotein particle assembly
The non-covalent aggregation and arrangement of proteins and lipids to form a plasma lipoprotein particle.
Identifier: GO:0034377
Parent terms: is a protein-lipid complex assembly; is a plasma lipoprotein particle organization; part of regulation of plasma lipoprotein particle levels
Child terms with annotated genes: chylomicron assembly (3); very-low-density lipoprotein particle assembly (11); high-density lipoprotein particle assembly (10)
